Disease: Hypoplasia of the pons
Species: Homo sapiens
Database: DisGeNET, all sources
UMLS: C1848529
Class: Finding

Score 0.1 to 0.3 (30):
AHCY, ASNS, ITPR1, KIF2A, RELN, ATXN8OS, UBE2A, VRK1, WNT1, ARHGEF2, LARGE1, ADGRG1, GPHN, STUB1, POGZ, DIMT1, PCLO, GMPPB, EXOSC3, TRAPPC12, POMGNT1, EPG5, ROBO3, FKRP, DOCK7,
TOE1, B3GALNT2, TSEN54, TUBB2B, ATXN8
